microRNA set: Multiple sclerosis relapsing-remitting
Species: Homo sapiens
Database: miEAA, MNDR precursor

microRNAs (260):
hsa-mir-615, hsa-mir-505, hsa-mir-362, hsa-mir-1247, hsa-mir-629, hsa-mir-627, hsa-mir-30a, hsa-mir-410, hsa-mir-205, hsa-mir-4714, hsa-mir-149, hsa-mir-302b, hsa-mir-580, hsa-mir-200c, hsa-mir-369, hsa-mir-181d, hsa-mir-18a, hsa-mir-548c, hsa-mir-16-2, hsa-mir-30e, hsa-mir-542, hsa-mir-380, hsa-mir-1234, hsa-mir-28, hsa-mir-212,
hsa-mir-150, hsa-mir-574, hsa-mir-593, hsa-mir-520d, hsa-mir-328, hsa-mir-195, hsa-mir-1207, hsa-mir-494, hsa-mir-532, hsa-mir-1909, hsa-mir-29b-1, hsa-mir-524, hsa-mir-570, hsa-mir-1180, hsa-mir-92a-2, hsa-mir-510, hsa-mir-187, hsa-mir-135b, hsa-mir-579, hsa-mir-202, hsa-mir-18b, hsa-mir-200b, hsa-mir-379, hsa-mir-182, hsa-let-7d,
hsa-mir-1301, hsa-mir-584, hsa-mir-143, hsa-mir-125b-1, hsa-mir-34c, hsa-mir-21, hsa-mir-146b, hsa-mir-1912, hsa-mir-320a, hsa-mir-188, hsa-mir-210, hsa-mir-1271, hsa-mir-145, hsa-mir-33a, hsa-mir-376b, hsa-mir-485, hsa-mir-23a, hsa-mir-525, hsa-mir-324, hsa-mir-452, hsa-mir-221, hsa-mir-130a, hsa-mir-939, hsa-mir-455, hsa-mir-551b,
hsa-mir-744, hsa-mir-495, hsa-mir-126, hsa-mir-141, hsa-mir-487b, hsa-let-7f-2, hsa-mir-877, hsa-mir-624, hsa-mir-190a, hsa-mir-92b, hsa-mir-29c, hsa-mir-96, hsa-mir-671, hsa-mir-30d, hsa-mir-106a, hsa-mir-545, hsa-mir-370, hsa-mir-1251, hsa-mir-192, hsa-mir-106b, hsa-mir-590, hsa-mir-95, hsa-mir-183, hsa-mir-299, hsa-mir-224,
hsa-mir-585, hsa-mir-598, hsa-mir-103a-2, hsa-mir-548am, hsa-mir-331, hsa-mir-1226, hsa-mir-523, hsa-mir-99b, hsa-mir-509-3, hsa-mir-19b-1, hsa-mir-337, hsa-mir-489, hsa-mir-424, hsa-mir-493, hsa-mir-32, hsa-mir-1915, hsa-mir-628, hsa-mir-450b, hsa-mir-4677, hsa-mir-142, hsa-mir-193a, hsa-mir-363, hsa-mir-31, hsa-mir-885, hsa-mir-98,
hsa-mir-513b, hsa-mir-338, hsa-mir-30b, hsa-mir-100, hsa-mir-17, hsa-mir-1908, hsa-mir-487a, hsa-mir-503, hsa-let-7g, hsa-mir-378a, hsa-mir-26b, hsa-mir-891a, hsa-mir-652, hsa-mir-103b-2, hsa-mir-27b, hsa-mir-1913, hsa-mir-125a, hsa-mir-148b, hsa-mir-301a, hsa-mir-519e, hsa-mir-208b, hsa-mir-655, hsa-mir-361, hsa-mir-93, hsa-mir-146a,
hsa-mir-144, hsa-mir-196b, hsa-mir-214, hsa-mir-19a, hsa-mir-517c, hsa-mir-216a, hsa-mir-1224, hsa-mir-367, hsa-mir-411, hsa-mir-660, hsa-mir-148a, hsa-mir-490, hsa-mir-942, hsa-mir-1537, hsa-mir-374b, hsa-mir-10a, hsa-mir-185, hsa-mir-502, hsa-mir-345, hsa-mir-589, hsa-mir-10b, hsa-mir-497, hsa-mir-181a-2, hsa-mir-301b, hsa-mir-520g,
hsa-mir-127, hsa-mir-217, hsa-mir-20b, hsa-mir-34a, hsa-mir-130b, hsa-mir-191, hsa-mir-197, hsa-mir-518c, hsa-mir-520a, hsa-mir-152, hsa-mir-99a, hsa-mir-193b, hsa-mir-151a, hsa-mir-431, hsa-mir-107, hsa-mir-1266, hsa-mir-875, hsa-mir-339, hsa-mir-223, hsa-mir-340, hsa-mir-140, hsa-mir-1225, hsa-mir-181c, hsa-mir-15b, hsa-mir-1227,
hsa-mir-425, hsa-mir-200a, hsa-mir-1228, hsa-mir-488, hsa-mir-769, hsa-mir-138-2, hsa-mir-342, hsa-mir-20a, hsa-mir-548ah, hsa-mir-675, hsa-mir-874, hsa-mir-216b, hsa-mir-15a, hsa-mir-539, hsa-mir-23b, hsa-mir-423, hsa-mir-491, hsa-mir-499a, hsa-mir-155, hsa-mir-625, hsa-mir-374a, hsa-mir-132, hsa-let-7c, hsa-mir-2116, hsa-mir-377,
hsa-mir-409, hsa-mir-582, hsa-mir-29b-2, hsa-mir-708, hsa-mir-616, hsa-mir-136, hsa-mir-365a, hsa-mir-889, hsa-mir-29a, hsa-mir-25, hsa-mir-134, hsa-mir-651, hsa-mir-449b, hsa-mir-22, hsa-mir-27a, hsa-mir-556, hsa-mir-382, hsa-mir-335, hsa-let-7b, hsa-mir-876, hsa-mir-7-1, hsa-mir-654, hsa-mir-33b, hsa-mir-186, hsa-mir-154,
hsa-let-7i, hsa-mir-122, hsa-mir-330, hsa-mir-326, hsa-mir-211, hsa-mir-1237, hsa-mir-1287, hsa-mir-454, hsa-mir-204, hsa-mir-501
